Organism: Mus musculus
Source: miEAA, GO Annotations indirect mature

microRNAs (12):
- mmu-miR-126a-5p
- mmu-miR-17-5p
- mmu-miR-1912-3p
- mmu-miR-210-3p
- mmu-miR-344d-3p
- mmu-miR-344e-3p
- mmu-miR-410-3p
- mmu-miR-425-5p
- mmu-miR-503-5p
- mmu-miR-669a-3-3p
- mmu-miR-669a-3p
- mmu-miR-669o-3p

microRNA set: regulation of prostatic bud formation (GO:0060685)
